# inorganic diphosphate phosphatase activity

Organism: Bos taurus
Source: Gene Ontology annotations
Aspect: molecular function
Evidence codes: IBA biological aspect of ancestor; IDA direct assay; IEA electronic annotation; ISS sequence or structural similarity

Catalysis of the reaction: diphosphate + H2O = H+ + 2 phosphate.

Genes annotated directly (4):
- PPA2 (inorganic pyrophosphatase 2): enables, IEA; IBA
- PPA1 (inorganic pyrophosphatase 1): enables, IEA; ISS; IBA
- ALPL (alkaline phosphatase, biomineralization associated): enables, ISS; IEA
- LHPP (phospholysine phosphohistidine inorganic pyrophosphate phosphatase): enables, IDA PMID:9448729; IEA; ISS; IBA

Identifier: GO:0004427
Synonyms: inorganic diphosphatase activity
Parent terms: is a pyrophosphatase activity
